Organism: Homo sapiens
Source: Harmonizome dataset Phosphosite Textmining Biological Term Annotations
Set type: biological term
Association: protein-biological term associations by occurrence of biological term in abstracts of publications describing phosphosite on protein
Measurement: association by text-mining

Genes (301):
STAR, LYN, IWS1, STAT4, TPM1, RUNX2, NBN, RBM17, TP53, TH, PTGES3, EZR, MYC, SP7, MKNK2, TCF3, PXN, MKNK1, CDC25B, MAPK12, ERBB2, STK3, FOXO1, HSPB1, PRKCD,
PRKCE, MAPT, NCOA2, PAK5, GJA1, RPTOR, MAOA, RARB, JUN, CEBPE, ELK3, MAFA, RBSN, CCAR1, TAOK2, RPS27, MAP2K4, RANBP2, TIRAP, KRT20, PRKCB, HBP1, NFATC4, CDKN1A, SH2B3,
YWHAZ, EIF2AK2, THEMIS2, PPP1R1B, H3-3B, LPXN, MITF, KCNJ3, PTPN11, KHSRP, CCND2, PLK1, ATM, AHNAK, PPP1R14A, ALOX5, ETS1, HTRA2, PAK2, STMN2, PLA2G4A, ATF1, EIF4EBP1, STAT1, PRKAA1,
EP300, RPS6KA5, MAPK1, PRKCA, LIMK1, BCL2L11, PPARGC1A, PTK2, EEA1, MAP3K7, AKT1, DAXX, SGK1, IGF1R, RPS6KB1, SHC1, CHEK1, TSC2, USF1, STMN1, NR3C1, SLC6A4, CDKN1C, RB1, OPRK1,
RPS6, HNF4A, MEF2C, CDC25C, TBX2, NCF1, BCL2, MAFB, MAPK3, IER3, BAD, PRDX6, S100A9, ELK4, GSK3B, ACACA, PNPLA8, OSMR, AR, NFKBIA, CDK1, MAP3K6, ESR2, STAT6, TLR5,
RNF2, CRYAA, PRKCZ, VIM, RBPJ, PGR, HMGN1, MAP3K11, ARPC5, DDX5, KIT, CDK2, VASP, CDC25A, STAT5A, SH3BP5, DUSP29, SYK, RPS6KA1, STK24, YAP1, SLC9A1, CDT1, IFNAR1, PDE4A,
MAP2K1, ZNHIT1, MYL12B, IRF3, PTPN5, EIF2S1, AKTIP, MAP3K3, CFL1, MZF1, STAT3, PAK1, IKBKB, AGO2, RXRA, CHUK, SLC6A3, PPP1CA, RDX, ADAM17, AHR, STAT2, ATF2, RPS6KA3, KAT5,
TAOK3, SLC6A2, AKT2, FPR1, PRKG1, MAPKAPK5, CAV1, TAB1, PDX1, IFI16, PTPN7, GATA4, ICAM1, SCN10A, PPARA, HPSE, BAG2, SRC, JDP2, PGRMC1, KRT18, ATG5, H2AX, SRF, TLR4,
CRYAB, MAPK11, LSP1, H3-3A, ZNF622, RELA, KDR, RIOK2, SIAH2, MAPK14, CSF2RB, HNRNPA1, GSK3A, HNF1A, FGFR1, PIP4K2B, TAOK1, TWIST1, SP1, MAPKAPK2, TGFBR2, CALD1, MAP3K8, EIF2AK4, PRKN,
AQP2, IRS1, HSPA5, ESR1, MAP2K3, MEF2A, CEBPB, PTK2B, MAP2K2, SLK, SCN8A, ELAVL1, EGFR, SPI1, SMAD9, CHEK2, XBP1, SFN, MAP3K2, KRT8, EZH2, RBM4, E2F1, NFATC1, MAP3K5,
PARN, MSN, PAK6, BLNK, EIF4E, MST1R, NOS3, SERPINF1, KCNB1, MAP2K6, PBK, F3, DDIT3, BRAF, CASP1, LIME1, H3C1, SREBF1, ZFP36, PPP2CA, NFE2L2, INSR, RPS6KA4, NR4A1, MAPK9,
FOXO3, CREB1, BAX, MAP2K7, WNK4, MAPKAPK3, FYN, PRKAA2, ELK1, ETV6, DLX5, SMAD3, CD44, PIAS2, STK4, RAF1, RARA, STRAP, CDKN1B, MAPK8, CROCC, PPM1J, CEBPA, DUSP16, PRKD1,
MYF6

Set: p38
